phosphatidylinositol dephosphorylation
Pseudomonas aeruginosa PAO1, Gene Ontology annotations

The process of removing one or more phosphate groups from a phosphatidylinositol.

Identifier: GO:0046856
Synonyms: phosphoinositide dephosphorylation
Parent terms: is a phosphatidylinositol metabolic process; is a phospholipid dephosphorylation
Aspect: biological process
Evidence codes: IEA electronic annotation

Genes annotated directly (1):
- PA3818 (type III secretion system regulator SuhB): involved in, IEA
